Gene list: BFSP2-AS1
Species: Homo sapiens
Database: Enrichr library lncHUB lncRNA Co-Expression
Set type: genes whose expression correlates most with the named gene across public RNA-seq samples
Resource: https://amp.pharm.mssm.edu/lnchub/

Genes (100):
NANOG, SHISAL2A, ZNF296, NLRP7, CDX4, NUDT1, TEAD4, CD72, DPPA4, TBC1D10C, NODAL, SH2B2, TNFRSF13C, HLA-DOB, ZIC3, TLR9, BATF, CNR2, LIN28B, ELL3, WAS, SASH3, GNGT2, TRIML2, NCF1,
GCSAM, TIPE2, KLHL6, POU5F1, MEF2B, MRS2, ZSCAN10, MAD2L2, TERF1, LIMD2, LTB, BLK, VPREB3, RHOH, LIN28A, TRIM60, STAG3, HES3, FCRL3, DNMT3B, IL21R, KLF17, BFSP2, DPPA2, CD19,
CD48, PIM2, HOXB1, ZNF101, CAMP, BORCS8-MEF2B, DPPA3, GRAP, CRIPTO, TNFRSF8, TPRX1, UTF1, FRAT2, SEPTIN1, SPMIP7, PRDM14, GDF3, POU5F1B, ZFP57, DTX1, CD83, SERPINB9, NLRP2, DNMT3L, CORO1A,
MTMR14, HESX1, TSLIG1, TRIM71, PCED1B, MAP4K1, CARMIL2, KHDC1L, PIF1, HMHB1, PTPRCAP, MIXL1, CD27, ZYG11A, CDV3, MBD3L2B, DND1, SERPINA9, SLC7A3, CD79A, SIT1, CD79B, ZFP42, HCST, CORO1B
